# WIZ

Organism: Homo sapiens
Source: miEAA, TransmiR Transcription factors precursor

microRNAs (5):
- hsa-mir-10396a
- hsa-mir-342
- hsa-mir-3648-2
- hsa-mir-3925
- hsa-mir-5699
